GO term: Rab GDP-dissociation inhibitor activity
Species: Danio rerio
Database: Gene Ontology annotations
Description: Prevents the dissociation of GDP from the small GTPase Rab, thereby preventing GTP from binding.
Identifier: GO:0005093
Parent terms: is a GDP-dissociation inhibitor activity
Aspect: molecular function
Evidence codes: IBA biological aspect of ancestor; IEA electronic annotation

Genes annotated directly (2):
- gdi1 (GDP dissociation inhibitor 1): enables, IEA; IBA
- zgc:112334 (zgc:112334): enables, IEA; IBA
